Organism: Macaca mulatta
Source: Gene Ontology annotations
Aspect: biological process
Evidence codes: IBA biological aspect of ancestor; IEA electronic annotation; ISS sequence or structural similarity

Genes annotated directly (3):
- CARTPT (CART prepropeptide): involved in, IEA; IBA
- GDF15 (growth differentiation factor 15): involved in, IBA; IEA
- LEP (leptin): involved in, IEA; ISS

Genes annotated directly: involved in, IEA (6):
PPARA, ADCY3, MC4R, NENF, GPR45, GFRAL

Further genes annotated to more specific terms (3):
BBS2, BBS4, MKKS

GO term: negative regulation of appetite
Any process that reduces appetite.
Identifier: GO:0032099
Synonyms: down regulation of appetite; down-regulation of appetite; downregulation of appetite
Parent terms: is a negative regulation of response to food; is a regulation of appetite
Child terms with annotated genes: negative regulation of appetite by leptin-mediated signaling pathway (4)
